GO term: positive regulation of Golgi to plasma membrane protein transport
Species: Xenopus tropicalis
Database: Gene Ontology annotations
Description: Any process that activates or increases the frequency, rate or extent of the transport of proteins from the Golgi to the plasma membrane.
Identifier: GO:0042998
Synonyms: up regulation of Golgi to plasma membrane protein transport; up-regulation of Golgi to plasma membrane protein transport; upregulation of Golgi to plasma membrane protein transport
Parent terms: is a regulation of Golgi to plasma membrane protein transport; is a positive regulation of protein transport; is a positive regulation of protein localization to plasma membrane
Regulates: positively regulates Golgi to plasma membrane protein transport
Aspect: biological process
Evidence codes: IBA biological aspect of ancestor; IEA electronic annotation

Genes annotated directly (1):
- cnst (consortin, connexin sorting protein): acts upstream of or within, IEA | involved in, IBA
